Organism: Homo sapiens
Source: Orphanet rare diseases and associated genes

Associated genes (1):
- KCNC3 (potassium voltage-gated channel subfamily C member 3): disease-causing germline mutation(s)

Disease: Spinocerebellar ataxia type 13
Spinocerebellar ataxia type 13 (SCA13) is a very rare subtype of type I autosomal dominant cerebellar ataxia (ADCA type I). It is characterized by onset in childhood marked by delayed motor and cognitive development followed by mild progression of cerebellar ataxia.
Identifier: ORPHA:98768
Parent terms: is a Neurological channelopathy of the central nervous system due to a genetic potassium channel defect; is a Autosomal dominant cerebellar ataxia type I
